Organism: Arabidopsis thaliana
Source: Gene Ontology annotations
Aspect: molecular function
Evidence codes: EXP inferred from experiment; IEA electronic annotation

Genes annotated directly (1):
- FAD5 (fatty acid desaturase 5): enables, EXP PMID:15579662; IEA

GO term: palmitoyl-[glycerolipid] 7-desaturase activity
Catalysis of the reaction: a 1-acyl-2-hexadecanoyl-glycerolipid + 2 H+ + O2 + 2 reduced [2Fe-2S]-[ferredoxin] = a 1-acyl-2-[(7Z)-hexadecenoyl]-glycerolipid + 2 H2O + 2 oxidized [2Fe-2S]-[ferredoxin].
Identifier: GO:0102843
Synonyms: 1-18:2-2-16:0-monogalactosyldiacylglycerol desaturase activity (SN2-16:1 forming)
Parent terms: is a oxidoreductase activity, acting on paired donors, with oxidation of a pair of donors resulting in the reduction of molecular oxygen to two molecules of water
